bud dilation involved in lung branching (GO:0060503)
Mus musculus, miEAA, GO Annotations indirect mature

microRNAs (3):
- mmu-miR-106b-5p
- mmu-miR-17-5p
- mmu-miR-20a-5p
